Set: mir187
Species: Homo sapiens
Database: Harmonizome dataset GeneRIF Biological Term Annotations
Set type: biological term
Association: gene-biological term associations from literature-supported statements describing functions of genes
Measurement: association by literature curation

Genes (8):
CD276, DAB2, IL10, IL12B, IL6, MIR187, TLR4, TNF
